P5.ppa(WBbt:0007256)
Caenorhabditis elegans, WormEnrichr library Anatomic Associations WormBase 2018

Set type: genes associated with an anatomical structure

Genes (29):
ceh-20, mom-2, lin-25, lin-36, cki-2, dab-1, sel-2, eor-2, egl-18, ddb-1, plx-1, lin-17, sur-2, egl-17, dre-1, cdf-1, vang-1, let-765, dep-1, eps-8, alx-1, ect-2, daf-12, smp-1, lst-5,
cwn-2, eor-1, mir-84, lin-12
